Organism: Xenopus laevis
Source: Gene Ontology annotations
Aspect: molecular function
Evidence codes: IEA electronic annotation; ISS sequence or structural similarity

Genes annotated directly (2):
- bcdin3d.L (BCDIN3 domain containing RNA methyltransfease L homeolog): enables, ISS
- henmt1.L (HEN methyltransferase 1 L homeolog): enables, IEA

Further genes annotated to more specific terms (1):
- fbl.S (fibrillarin S homeolog)

GO term: small RNA 2'-O-ribose methyltransferase activity
Catalysis of the transfer of a methyl group from S-adenosyl-L-methionine to the oxygen atom of a nucleoside residue in a small RNA molecule. Reaction: S-adenosyl-L-methionine + small RNA = S-adenosyl-L-homocysteine + small RNA containing a 3'-terminal 2'-O-methylnucleotide.
Identifier: GO:0090486
Synonyms: small RNA 2'-O-methyltransferase; small RNA 2'-O-methyltransferase activity
Parent terms: is a RNA 2'-O-methyltransferase activity
Child terms with annotated genes: U6 snRNA 2'-O-ribose methyltransferase activity (1)
